Organism: Mus musculus
Source: miEAA, GO Annotations indirect mature

microRNAs (15):
mmu-miR-27a-3p mmu-miR-133a-3p mmu-miR-5101 mmu-miR-467g mmu-miR-338-3p mmu-miR-129-5p mmu-miR-223-3p mmu-miR-2861 mmu-miR-3082-3p mmu-miR-455-3p mmu-miR-34c-5p mmu-miR-155-5p mmu-miR-211-5p mmu-miR-23a-3p mmu-miR-204-5p

microRNA set: ligamentous ossification (GO:0036076)
